Gene list: salivary duct
Species: Homo sapiens
Database: Harmonizome dataset TISSUES Text-mining Tissue Protein Expression Evidence Scores
Description: An intralobular duct found in salivary glands and involved in the production and transport of their secretions. (BRENDA Tissue and Enzyme Source Ontology, BTO_0005115)
Set type: tissue
Association: protein-tissue associations from automated text-mining of biomedical literature
Measurement: association by text-mining

Genes (99):
- PIP (prolactin induced protein)
- ERBB2 (erb-b2 receptor tyrosine kinase 2)
- CRTC1 (CREB regulated transcription coactivator 1)
- MAML2 (mastermind like transcriptional coactivator 2)
- AR (androgen receptor)
- KRT14 (keratin 14)
- KRT7 (keratin 7)
- RAB3IP (RAB3A interacting protein)
- GLIPR1L1 (GLIPR1 like 1)
- RAB11B (RAB11B, member RAS oncogene family)
- EGFR (epidermal growth factor receptor)
- KRT20 (keratin 20)
- ASCL3 (achaete-scute family bHLH transcription factor 3)
- TP53 (tumor protein p53)
- RAB43 (RAB43, member RAS oncogene family)
- SGTA (small glutamine rich tetratricopeptide repeat co-chaperone alpha)
- CREB3 (cAMP responsive element binding protein 3)
- NEDD4 (NEDD4 E3 ubiquitin protein ligase)
- PLAG1 (PLAG1 zinc finger)
- KRT5 (keratin 5)
- USP22 (ubiquitin specific peptidase 22)
- HSPG2 (heparan sulfate proteoglycan 2)
- MIB1 (MIB E3 ubiquitin protein ligase 1)
- ATP6V0A1 (ATPase H+ transporting V0 subunit a1)
- MAD2L1P1 (mitotic arrest deficient 2 like 1 pseudogene 1)
- LTF (lactotransferrin)
- REG4 (regenerating family member 4)
- MAD2L1 (mitotic arrest deficient 2 like 1)
- CREB3L4 (cAMP responsive element binding protein 3 like 4)
- MUC2 (mucin 2, oligomeric mucus/gel-forming)
- MUC6 (mucin 6, oligomeric mucus/gel-forming (gene/pseudogene))
- NEDD4L (NEDD4 like E3 ubiquitin protein ligase)
- BHLHA15 (basic helix-loop-helix family member a15)
- UBE2S (ubiquitin conjugating enzyme E2 S)
- SLC39A6 (solute carrier family 39 member 6)
- MUC5B (mucin 5B, oligomeric mucus/gel-forming)
- KRT8 (keratin 8)
- RAB25 (RAB25, member RAS oncogene family)
- NTHL1 (nth like DNA glycosylase 1)
- PIK3CA (phosphatidylinositol-4,5-bisphosphate 3-kinase catalytic subunit alpha)
- MUC1 (mucin 1, cell surface associated)
- DNAH8 (dynein axonemal heavy chain 8)
- PCNA (proliferating cell nuclear antigen)
- SLC4A4 (solute carrier family 4 member 4)
- RBBP4 (RB binding protein 4, chromatin remodeling factor)
- PELP1 (proline, glutamate and leucine rich protein 1)
- VIP (vasoactive intestinal peptide)
- AQP6 (aquaporin 6)
- RGS3 (regulator of G protein signaling 3)
- COL6A3 (collagen type VI alpha 3 chain)
- PLAGL1 (PLAG1 like zinc finger 1)
- PRSS3 (serine protease 3)
- CD79A (CD79a molecule)
- DEFB103A (defensin beta 103A)
- PARP6 (poly(ADP-ribose) polymerase family member 6)
- ESR1 (estrogen receptor 1)
- S100A2 (S100 calcium binding protein A2)
- ANKK1 (ankyrin repeat and kinase domain containing 1)
- RAB11A (RAB11A, member RAS oncogene family)
- DEFB103B (defensin beta 103B)
- SLC17A5 (solute carrier family 17 member 5)
- PGR (progesterone receptor)
- GMNN (geminin DNA replication inhibitor)
- S100A1 (S100 calcium binding protein A1)
- TAC1 (tachykinin precursor 1)
- BPIFA1 (BPI fold containing family A member 1)
- SLC26A6 (solute carrier family 26 member 6)
- TCN1 (transcobalamin 1)
- PENK (proenkephalin)
- MUC7 (mucin 7, secreted)
- LYZ (lysozyme)
- HMGA2 (high mobility group AT-hook 2)
- RAMP3 (receptor activity modifying protein 3)
- CNN1 (calponin 1)
- SEMA3F (semaphorin 3F)
- EXTL3 (exostosin like glycosyltransferase 3)
- KRT13 (keratin 13)
- TRIM21 (tripartite motif containing 21)
- AQP7 (aquaporin 7)
- NPS (neuropeptide S)
- BUB1B (BUB1 mitotic checkpoint serine/threonine kinase B)
- UBE2K (ubiquitin conjugating enzyme E2 K)
- NUMA1 (nuclear mitotic apparatus protein 1)
- ETV6 (ETS variant transcription factor 6)
- KRT4 (keratin 4)
- MCM2 (minichromosome maintenance complex component 2)
- BSN (bassoon presynaptic cytomatrix protein)
- TRIAP1 (TP53 regulated inhibitor of apoptosis 1)
- DAPK1 (death associated protein kinase 1)
- CFTR (CF transmembrane conductance regulator)
- RAMP2 (receptor activity modifying protein 2)
- KRT19 (keratin 19)
- CTNNB1 (catenin beta 1)
- KRT18 (keratin 18)
- RFXANK (regulatory factor X associated ankyrin containing protein)
- NT5C (5', 3'-nucleotidase, cytosolic)
- ALPP (alkaline phosphatase, placental)
- EIF3A (eukaryotic translation initiation factor 3 subunit A)
- S100A6 (S100 calcium binding protein A6)
